Organism: Homo sapiens
Source: miEAA, miRTarBase mature

microRNAs (72):
hsa-miR-1244 hsa-miR-1251-5p hsa-miR-1285-3p hsa-miR-1298-3p hsa-miR-139-5p hsa-miR-149-5p hsa-miR-186-5p hsa-miR-19a-3p hsa-miR-19b-3p hsa-miR-208a-3p hsa-miR-208b-3p hsa-miR-218-5p hsa-miR-301a-3p hsa-miR-3065-5p hsa-miR-3148 hsa-miR-3159 hsa-miR-3164 hsa-miR-3187-5p hsa-miR-331-3p hsa-miR-345-3p hsa-miR-3529-3p hsa-miR-3606-5p hsa-miR-3658 hsa-miR-365a-3p hsa-miR-365b-3p
hsa-miR-369-3p hsa-miR-374a-5p hsa-miR-374b-5p hsa-miR-374c-5p hsa-miR-376c-3p hsa-miR-378g hsa-miR-3942-3p hsa-miR-421 hsa-miR-4272 hsa-miR-4282 hsa-miR-4422 hsa-miR-4486 hsa-miR-4700-3p hsa-miR-4709-5p hsa-miR-4725-5p hsa-miR-499a-5p hsa-miR-505-3p hsa-miR-517-5p hsa-miR-5189-5p hsa-miR-548av-5p hsa-miR-548c-3p hsa-miR-548k hsa-miR-548n hsa-miR-551b-5p hsa-miR-5582-3p
hsa-miR-5591-3p hsa-miR-5692b hsa-miR-5692c hsa-miR-5697 hsa-miR-576-3p hsa-miR-6081 hsa-miR-612 hsa-miR-617 hsa-miR-6505-3p hsa-miR-655-3p hsa-miR-660-5p hsa-miR-6820-3p hsa-miR-6828-3p hsa-miR-6835-3p hsa-miR-6860 hsa-miR-7151-5p hsa-miR-7159-5p hsa-miR-767-3p hsa-miR-7853-5p hsa-miR-8054 hsa-miR-8485 hsa-miR-921

microRNA set: YTHDF1
